regulation of neuron apoptotic process (GO:0043523)
Danio rerio, FishEnrichr library GO Biological Process GeneRIF Predicted zscore

Set type: genes predicted for the term from their co-expression with genes already linked to it

Genes (89):
- actn2b (actinin, alpha 2b)
- aqp3a (aquaporin 3a)
- ar (androgen receptor)
- ascl1a (achaete-scute family bHLH transcription factor 1a)
- atoh8 (atonal bHLH transcription factor 8)
- bmp10 (bone morphogenetic protein 10)
- boc (BOC cell adhesion associated, oncogene regulated)
- cav1 (caveolin 1)
- cd2ap (CD2 associated protein)
- cdo1 (cysteine dioxygenase, type I)
- cdon (cell adhesion associated, oncogene regulated)
- cldnb (claudin b)
- cnbpb (CCHC-type zinc finger, nucleic acid binding protein b)
- col1a1b (collagen, type I, alpha 1b)
- creb3l2 (cAMP responsive element binding protein 3 like 2)
- cyp26b1 (cytochrome P450 family 26 subfamily B member 1)
- dio1 (iodothyronine deiodinase 1)
- dla (deltaA)
- dusp6 (dual specificity phosphatase 6)
- ednraa (endothelin receptor type Aa)
- egr1 (early growth response 1)
- egr2b (early growth response 2b)
- f10 (coagulation factor X)
- fabp7a (fatty acid binding protein 7, brain, a)
- fgf10a (fibroblast growth factor 10a)
- fgfr2 (fibroblast growth factor receptor 2)
- fosab (Fos proto-oncogene, AP-1 transcription factor subunit b)
- foxc1b (forkhead box C1b)
- foxo1a (forkhead box O1 a)
- gadd45ba (growth arrest and DNA damage inducible beta a)
- gas6 (growth arrest specific 6)
- ghrb (growth hormone receptor b)
- gja1b (gap junction protein alpha 1b)
- gna12a (G protein subunit alpha 12a)
- hapln1a (hyaluronan and proteoglycan link protein 1a)
- hes1 (hes family bHLH transcription factor 1)
- hey1 (hes related family bHLH transcription factor with YRPW motif 1)
- hmgcs1 (3-hydroxy-3-methylglutaryl-CoA synthase 1 (soluble))
- hspb7 (heat shock protein family B (small) member 7)
- igf2b (insulin like growth factor 2b)
- inhbb (inhibin subunit beta B)
- inppl1a (inositol polyphosphate phosphatase like 1a)
- ism1 (isthmin 1)
- jag1b (jagged canonical Notch ligand 1b)
- jam3b (junctional adhesion molecule 3b)
- jdp2b (Jun dimerization protein 2b)
- jupa (junction plakoglobin a)
- kitlga (kit ligand a)
- klf6a (KLF transcription factor 6a)
- kremen1 (kringle containing transmembrane protein 1)
- ldb3a (LIM domain binding 3a)
- lrrc39 (leucine rich repeat containing 39)
- lum (lumican)
- mcamb (melanoma cell adhesion molecule b)
- mdka (midkine a)
- mical2b (microtubule associated monooxygenase, calponin and LIM domain containing 2b)
- mmp14a (matrix metallopeptidase 14a (membrane-inserted))
- mmp2 (matrix metallopeptidase 2)
- nkx2-5 (NK2 homeobox 5)
- nog2 (noggin 2)
- notch3 (notch receptor 3)
- nppa (natriuretic peptide A)
- nr2f1a (nuclear receptor subfamily 2, group F, member 1a)
- ntn1b (netrin 1b)
- osr1 (odd-skipped related transcription factor 1)
- pgrmc1 (progesterone receptor membrane component 1)
- popdc1 (popeye domain cAMP effector 1)
- ptgdsb.1 (prostaglandin D2 synthase b, tandem duplicate 1)
- rbm24a (RNA binding motif protein 24a)
- rbp4 (retinol binding protein 4, plasma)
- rnf207b (ring finger protein 207b)
- s1pr1 (sphingosine-1-phosphate receptor 1)
- sdc4 (syndecan 4)
- slc1a2b (solute carrier family 1 member 2b)
- slc4a4a (solute carrier family 4 member 4a)
- smad1 (SMAD family member 1)
- spry4 (sprouty homolog 4 (Drosophila))
- tgfb3 (transforming growth factor, beta 3)
- tnfrsf1a (tumor necrosis factor receptor superfamily, member 1a)
- tnnt2a (troponin T type 2a (cardiac))
- tp63 (tumor protein p63)
- tpm4a (tropomyosin 4a)
- trim63a (tripartite motif containing 63a)
- twist3 (twist3)
- unc45b (unc-45 myosin chaperone B)
- uqcrb (ubiquinol-cytochrome c reductase binding protein)
- vdac2 (voltage-dependent anion channel 2)
- wls (Wnt ligand secretion mediator)
- yap1 (Yes1 associated transcriptional regulator)
